Organism: Homo sapiens
Source: miEAA, miRWalk GO mature

microRNAs (17):
hsa-let-7a-5p, hsa-miR-20a-5p, hsa-miR-30a-5p, hsa-miR-98-5p, hsa-miR-744-5p, hsa-miR-1-3p, hsa-let-7b-5p, hsa-miR-132-3p, hsa-let-7d-5p, hsa-miR-330-3p, hsa-miR-30a-3p, hsa-miR-155-5p, hsa-miR-17-5p, hsa-miR-18a-5p, hsa-miR-92a-3p, hsa-miR-26b-5p, hsa-miR-19a-3p

microRNA set: GO0043394 proteoglycan binding
